Organism: Homo sapiens
Source: Rat Genome Database disease ontology annotations
Evidence codes: IAGP association of genotype and phenotype

Genes annotated directly (1):
- NRL (neural retina leucine zipper): IAGP from ClinVar; IAGP from OMIM; IAGP from ClinVar PMID:11694879; 2 more

Disease: enhanced S-cone syndrome 2
A retinal disease that is characterized by an increased number of cones in the retina, primarily those expressing S-cone opsins that has material basis in compound heterozygous and homozygous mutation in the NRL gene on chromosome 14q11.
Identifier: DOID:0061232
Synonyms: ESCS2
Parent terms: is a enhanced S-cone syndrome
